# 12473593-table2

Organism: Homo sapiens
Source: Harmonizome dataset GeneSigDB Published Gene Signatures
Set type: PubMedID
Association: gene-PubMedID associations by PubMedID of publication reporting gene signature
Measurement: association by data aggregation

Genes (9):
- CD14 (CD14 molecule)
- CD38 (CD38 molecule)
- CD53 (CD53 molecule)
- CD2 (CD2 molecule)
- CD163 (CD163 molecule)
- LAMB2 (laminin subunit beta 2)
- CXCR4 (C-X-C motif chemokine receptor 4)
- PIM2 (Pim-2 proto-oncogene, serine/threonine kinase)
- PIM1 (Pim-1 proto-oncogene, serine/threonine kinase)

Study: PMID:12473593
Link: http://genesigdb.org/genesigdb/signaturedetail.jsp?signatureId=12473593-table2
